Organism: Homo sapiens
Source: Harmonizome dataset Pathway Commons Protein-Protein Interactions
Set type: interacting protein
Association: protein-protein associations from low-throughput or high-throughput protein-protein interaction data
Measurement: association by data aggregation

Genes (18):
RARG, DCP1A, RORA, AR, DCP1B, RORB, ESRRG, UPF1, HNF4A, ELAVL1, NR5A2, HNF4G, GRB2, RARA, MAPK8, POLR3F, RARB, ESR2

Gene list: PNRC1
proline-rich nuclear receptor coactivator 1.  (NCBI Entrez Gene Database, 10957)
Link: http://www.ncbi.nlm.nih.gov/gene/10957
